Factor: MECP2 (methyl-CpG binding protein 2) (part 3 of 3)
Species: Homo sapiens
Database: GTRD 20.06
Method: at least one ChIP-seq meta-cluster of the factor in the promoter, -1000 to +100 bp from the transcription start site

Bound genes, continued:
MAT2B, MATK, MATR3, MAU2, MBNL3, MBOAT2, MBOAT4, MBOAT7, MBP, MBTPS1, MC5R, MCAM, MCEE, MCF2L, MCF2L2, MCHR1, MCIDAS, MCL1, MCM10, MCM7, MCMBP, MCRIP1, MDGA1, MDGA2, MDN1,
MECP2, MECR, MED10, MED12L, MED13, MED15P6, MED16, MED24, MED9, MEDAG, MEGF10, MEGF8, MEIKIN, MEIS1, MEIS2, MEIS3, MELTF, MEOX1, MEOX2, MEST, MESTIT1, Metazoa_SRP, METRN, METRNL, METTL24,
METTL25, METTL25B, METTL4, METTL9, MFAP3, MFHAS1, MFN2, MFNG, MFSD1, MFSD12, MFSD2B, MFSD6, MGAM, MGAT1, MGAT3, MGAT4A, MGAT4D, MGAT4EP, MGAT5B, MGLL, MIA3, MIAT, MIB2, MICAL2, MICAL3,
MICALL2, MICU2, MIDEAS, MIEN1, MIER1, MIER2, MIF4GD, MIF4GD-DT, MILR1, MIMS1, MINDY1, MINPP1, MIP, MIR100HG, MIR1193, MIR1225, MIR1231, MIR125B1, MIR1265, MIR1273H, MIR128-2, MIR1299, MIR1302-3, MIR135B, MIR1471,
MIR185, MIR1915, MIR1915HG, MIR194-2HG, MIR199A2, MIR210, MIR2114, MIR23B, MIR27B, MIR300, MIR3138, MIR3142, MIR3142HG, MIR3164, MIR3185, MIR3187, MIR3189, MIR3190, MIR329-1, MIR329-2, MIR339, MIR3591, MIR365BHG, MIR3664, MIR3689B,
MIR3689D2, MIR3689E, MIR3689F, MIR376A2, MIR376C, MIR3912, MIR3936HG, MIR3976HG, MIR422A, MIR4255, MIR4283-2, MIR4298, MIR4319, MIR433, MIR4418, MIR4432HG, MIR4436A, MIR4443, MIR4453HG, MIR4479, MIR4493, MIR4512, MIR4515, MIR4519, MIR4522,
MIR4527, MIR4636, MIR4656, MIR4669, MIR4671, MIR4672, MIR4697HG, MIR4711, MIR4725, MIR4727, MIR4757, MIR4769, MIR487A, MIR494, MIR5008, MIR518A2, MIR518B, MIR519A1, MIR520C, MIR520D, MIR524, MIR543, MIR548AV, MIR548Q, MIR5579,
MIR5682, MIR5704, MIR5708, MIR585, MIR6069, MIR6072, MIR6504, MIR6507, MIR654, MIR663B, MIR665, MIR6726, MIR6730, MIR6735, MIR6746, MIR6752, MIR6765, MIR6766, MIR6775, MIR6776, MIR6779, MIR6825, MIR6827, MIR6856, MIR6859-1,
MIR6880, MIR762HG, MIR7845, MIR7848, MIR8052, MIR8077, MIR8078, MIR8089, MIR9-1HG, MIR9-3HG, MIR924HG, MIR99AHG, MIS18BP1, MIXL1, MKNK2, MKRN2, MLF1, MLF1-DT, MLX, MME, MMEL1, MMP17, MMP7, MMUT, MNX1,
MOB4, MOK, MON2, MORC2, MORF4L1, MORN1, MOV10L1, MOXD2P, MPC1, MPDZ, MPHOSPH10P1, MPHOSPH6, MPLKIP, MPO, MPPED1, MPPED2, MPRIP, MPV17L2, MRC2, MRGBP, MRM3, MRM3P1, MROH1, MROH2A, MROH5,
MROH6, MROH7, MROH7-TTC4, MRPL2, MRPL20-AS1, MRPL21, MRPL3, MRPL36, MRPL4, MRPL40, MRPL49, MRPL55, MRPL57P6, MRPL9, MRPS15P1, MRPS16P3, MRPS17, MRPS2, MRPS21P5, MRPS27, MRPS31P5, MRPS35, MRPS5, MRPS7, MRRF,
MRS2P1, MRTFA, MRTFB, MS4A10, MS4A3, MS4A6E, MSC, MSC-AS1, MSI2, MSMO1, MSR1, MT1P3, MT3, MT4, MTA1, MTA3, MTATP6P21, MTCH2, MTCH2P3, MTCH2P4, MTCL1, MTCO1P23, MTCO1P31, MTCO3P41, MTCYBP27,
MTERF4, MTFR1L, MTG1, MTHFD1LP1, MTHFD2, MTHFD2L, MTHFSD, MTMR1, MTND1P8, MTND2P15, MTND2P29, MTND4LP11, MTND5P22, MTR, MTRES1, MTSS1, MTSS2, MTURN, MTUS2, MTX2, MUC12, MUC5B, MUCL3, MUL1, MUS81,
MUTYH, MVB12A, MVD, MVK, MXD4, MXI1, MXRA8, MYBPHL, MYCN, MYH13, MYH14, MYH7B, MYH9, MYL12-AS1, MYL12B, MYL3, MYO15A, MYO15B, MYO16, MYO18A, MYO18B, MYO19, MYO1A, MYO1D, MYO1E,
MYO1H, MYO6, MYO7B, MYOCD, MYOM2, MYOM3, MYSM1, MYT1L, MYZAP, MZT2B, N4BP1, N4BP3, NAA20, NAA40, NABP1, NACA2, NACA4P, NACAD, NACAP10, NACAP2, NADSYN1, NAE1, NAF1, NAGK, NAP1L1P1,
NAP1L3, NAPSA, NAT10, NBN, NBPF21P, NCAM1, NCAM1-AS2, NCAM2, NCAPH2, NCBP2, NCBP2AS2, NCCRP1, NCK2, NCKAP1L, NCKAP5, NCKIPSD, NCLN, NCOR1, NCOR2, NCR1, NCR2, NCR3, NCSTN, NDC80, NDEL1,
NDOR1, NDRG1, NDRG2, NDRG4, NDUFA10, NDUFA7, NDUFB10P2, NDUFB2P1, NDUFB4P1, NDUFC2, NDUFC2-KCTD14, NDUFV1, NDUFV1-DT, NDUFV3, NEAT1, NECAB2, NECAB3, NEDD1, NEGR1, NEIL1, NEK1, NELFA, NELFB, NELFCD, NELL2,
NENFP3, NEURL4, NEUROD2, NEUROG2-AS1, NEXN, NFASC, NFATC1, NFATC2, NFE2L2, NFKB2, NFKBIA, NFKBIB, NFKBID, NFKBIZ, NFS1, NGFR-AS1, NHERF1, NHLRC1, NHLRC3, NHP2, NIBAN2, NIBAN3, NINJ1, NINL, NIPA2,
NIPAL4, NIPSNAP2, NISCH, NKAPP1, NKILA, NKX2-1, NLE1, NLGN4X, NLRC4, NLRC5, NLRP1, NLRP11, NLRP2, NLRX1, NMBR, NME1, NME1-NME2, NME6, NMNAT2, NMRAL1, NMRK1, NMT2, NMUR1, NNMT, NNT,
NOC4L, NOD2, NODAL, NOL4L-AS1, NOL4L-DT, NOLC1, NOM1, NOP9, NOS1AP, NOS2P1, NOSTRIN, NOTCH4, NOTUM, NOVA1, NOX5, NPAP1, NPAS4, NPC1, NPHP4, NPLOC4, NPM1, NPNT, NPPC, NPR1, NPR2,
NPR3, NPS, NPSR1, NQO2, NQO2-AS1, NR1D2, NR1H4, NR1I2, NR2F1, NR2F2-AS1, NR3C1, NR3C2, NR4A1, NR4A2, NR4A3, NRAV, NRBF2, NRBP2, NRF1, NRG1, NRG2, NRIP1, NRL, NRP1, NRP2,
NRXN1, NRXN1-DT, NRXN2, NSA2, NSD2, NSDHL, NSFL1C, NSG1, NSL1, NSMCE3, NSMCE4A, NSMF, NSRP1, NSUN6, NT5C1B, NTM, NTNG1, NTRK1, NTRK3, NUBP2, NUBPL, NUCB1, NUCB1-AS1, NUCB2, NUDT10,
NUDT16L1, NUDT18, NUDT19P4, NUDT8, NUF2, NUFIP1, NUP133, NUP153, NUP214, NUP43, NUP54, NUP85, NUP98, NUS1, NVL, NXF1, NXPH1, OAZ1, OAZ3, OBSCN, OBSCN-AS1, OC90, OCA2, ODF2-AS1, ODF4,
ODR4, OFD1P17, OGDH, OGDHL, OGFOD3, OGFRL1, OLFM1, OLFM4, OLFML2A, OOEP, OPA3, OPCML, OPRK1, OPRM1, OPTN, OR10A3, OR10G7, OR10G9, OR10J4, OR10V1, OR10V3P, OR13C6P, OR1E3, OR1J1, OR1N2,
OR1P1, OR2AQ1P, OR2T11, OR2W5P, OR3A3, OR4C3, OR4X7P, OR51A7, OR51A9P, OR51F1, OR51F3P, OR51N1P, OR56B1, OR5BQ1P, OR5M10, OR6C70, OR6M2P, OR6U2P, OR7A10, OR7A19P, OR7A5, OR7E106P, OR7E109P, OR7E116P, OR7E162P,
OR7E163P, OR7E19P, OR7E23P, OR7E28P, OR7E35P, OR7E36P, OR7E46P, OR7E47P, OR7E55P, OR7E59P, OR8B12, OR8G2P, OR9A1P, OR9I3P, OR9Q1, ORC3, ORC5, ORM1, ORMDL3, OSBPL5, OSBPL7, OSGIN1, OSMR, OST4, OSTC,
OSTF1, OSTM1, OTOG, OTOS, OTUD1, OTUD6B, OTUD6B-AS1, OTUD7B, OTULIN, OVCH1, OVOL2, OXER1, OXGR1, OXNAD1, OXR1, OXSR1, OXTR, P2RX4, P2RX5, P2RX5-TAX1BP3, P2RX6, P2RY6, P4HA3, PAAF1, PABPC1,
PABPC5, PACRGL, PACS2, PACSIN1, PACSIN2, PADI1, PAFAH1B1, PAIP1, PAK1, PALM, PALM2AKAP2-AS1, PAMR1, PANK2, PANK3P1, PAPLN, PAPPA, PAPPA2, PAQR3, PAQR9, PAQR9-AS1, PARD3B, PARK7, PARL, PARP1, PARP11-AS1,
PARP12, PARP1P1, PATE4, PATJ, PAWRP1, PAX3, PAX6, PCAT5, PCBD2, PCBP1-AS1, PCBP2, PCBP3, PCCB, PCDH1, PCDH19, PCDH8, PCDHA9, PCDHB2, PCDHGA2, PCDHGB6, PCED1A, PCED1B, PCID2, PCIF1, PCMT1,
PCMTD2, PCNPP2, PCSK1, PCSK2, PCSK5, PCYT2, PDCD11, PDCD2, PDCD6IPP2, PDCL3P7, PDE1C, PDE2A, PDE2A-AS1, PDE4A, PDE4C, PDE4D, PDE5A, PDE6D, PDE7A, PDE7B-AS1, PDE8A, PDGFD, PDGFRA, PDHA1, PDHA2,
PDIA6, PDK2, PDK4, PDLIM2, PDPN, PDS5B, PDZD2, PDZD7, PDZD8, PDZD9, PDZRN3, PEF1, PEG10, PELATON, PEMT, PEPD, PER1, PER2, PER3, PERM1, PEX10, PEX19, PEX5L, PFAS, PFDN1P2,
PFKFB3, PFKFB3-AS1, PFN2, PGA3, PGAP2, PGBD5, PGC, PGF, PGLS-DT, PGM1, PGM5, PHACTR1, PHF20L1, PHF21A, PHF21B, PHF24, PHF5A, PHF7, PHLDA1, PHLDB1, PHOX2A, PIAS2, PIDD1, PIERCE1, PIEZO1,
PIEZO2, PIGG, PIGH, PIGO, PIGQ, PIGU, PIGUP1, PIGV, PIK3C2A, PIK3CB, PIK3CDP1, PIK3R1, PILRA, PIM1, PIN4, PINK1, PINX1, PIP, PIP4K2A, PIP4K2B, PISD, PITPNM1, PITPNM2, PITRM1, PITX2,
PITX3, PJA2, PKD1, PKD1-AS1, PKD2, PKDREJ, PKHD1-AS1, PKN1, PKN2, PKNOX1, PKNOX2, PKNOX2-DT, PKP1, PKP3, PKP4, PKP4-AS1, PLA2G4D, PLA2G5, PLAA, PLAAT1, PLAC9P1, PLAGL1, PLAT, PLBD2, PLCB2,
PLCD3, PLCE1, PLCE1-AS2, PLCG1, PLCL1, PLCL2, PLD5, PLEKHA1, PLEKHA4, PLEKHA7, PLEKHB1, PLEKHG2, PLEKHG3, PLEKHG5, PLEKHN1, PLEKHS1, PLIN5, PLK2, PLOD2, PLP1, PLPP4, PLPPR1, PLPPR3, PLPPR5, PLRG1,
PLVAP, PLXDC1, PLXNA3, PLXNB1, PLXNB2, PLXNB3, PLXNC1, PLXNC1-AS1, PLXND1, PMEPA1, PMFBP1, PML, PMS2P4, PMVK, PNLIPRP2, PNMA5, PNPLA4, PNPLA6, PNPLA7, PNPLA8, PODN, PODNL1, POFUT2, POFUT3, POGLUT3,
POGZ, POLA1, POLD1, POLDIP2, POLE, POLE2, POLE4P1, POLG, POLG2, POLR1F, POLR1H, POLR1HASP, POLR2E, POLR2G, POLR2M, POLRMT, POM121, POMK, POMP, PON3, POP4, POPDC2, POT1, POTEH, POU2AF1,
POU2F3, POU2F3-AS1, POU4F1, POU5F1, POU6F2, POU6F2-AS1, PPA2, PPAN, PPAN-P2RY11, PPARD, PPARG, PPDPFL, PPFIA1, PPFIBP2, PPIAP46, PPID, PPIG, PPIL4, PPL, PPM1E, PPP1CC, PPP1R13B, PPP1R16A, PPP1R17, PPP1R1C,
PPP1R27, PPP1R3B, PPP1R3F, PPP1R7, PPP2CB, PPP2R2D, PPP2R3B, PPP2R5C, PPP2R5CP, PPP2R5E, PPP3R1, PPP4R3A, PPP5D1P, PPWD1, PRAME, PRAME-AS, PRAMEF18, PRB2, PRB3, PRB4, PRCD, PRCPP1, PRDM15, PRDM16, PRDM16-DT,
PRDM8, PRELID1, PRELID3A, PRELID3BP4, PREPL, PRICKLE1, PRICKLE2, PRIMA1, PRKACA, PRKAG2, PRKAG3, PRKAR1B-AS2, PRKCA, PRKCB, PRKCE, PRKCG, PRKCH, PRKCQ, PRKCQ-AS1, PRKCSH, PRKCZ, PRKN, PRKRIP1, PRLR, PRM1,
PRMT3, PRMT9, PRNT, PROM2, PROSER1, PROX1, PROZ, PRPF40A, PRPF6, PRPH, PRR15L, PRR23A, PRR3, PRR35, PRR36, PRR5L, PRR9, PRRG3, PRRT4, PRSS12, PRSS22, PRSS3P3, PRSS47P, PRSS51, PRSS59P,
PRUNE2, PSCA, PSD, PSD4, PSG11, PSG2, PSG4, PSMA7, PSMB1, PSMB8, PSMC2, PSMC4, PSMC5, PSMD1, PSMD10P3, PSMD12P1, PSMD3, PSMD4, PSMD6, PSMD7, PSMD7-DT, PSMD8P1, PSMF1, PSMG1, PSMG2,
PSPH, PSPN, PSTK, PSTPIP1, PTAR1, PTBP1, PTCH1, PTCRA, PTDSS2, PTGDS, PTGER4, PTGES2, PTGES2-DT, PTGR3, PTH1R, PTK2B, PTK6, PTK7, PTMA, PTOV1, PTOV1-AS1, PTP4A1, PTP4A2, PTPDC1, PTPN11,
PTPN2, PTPN6, PTPN7, PTPRA, PTPRCAP, PTPRD, PTPRD-DT, PTPRE, PTPRM, PTPRN, PTPRT-AS1, PTPRU, PTRH1, PUF60, PURA, PURB, PURG, PVT1, PWP1, PXDC1, PXDN, PXDNL, PXK, PXMP2, PXYLP1,
PYGL, PYGO1, PYGO2, PYROXD2, QRFP, QRICH2, QTGAL, QTRT2, R3HDML-AS1, RAB11FIP1, RAB11FIP5, RAB15, RAB17, RAB21, RAB31, RAB32, RAB37, RAB39A, RAB3IL1, RAB3IP, RAB3IP-DT, RAB40B, RAB4A, RAB4A-AS1, RAB6D,
RABGEF1, RABGGTB, RABL2B, RABL6, RAC3, RAD18, RAD51C, RAD51D, RAG1, RALBP1P1, RALGAPA1, RALGDS, RAMP1, RAMP3, RANBP1, RANBP17, RANBP2, RANBP6, RAP1GAP, RAPGEF1, RAPGEF3, RAPGEF4, RARA, RARRES1, RARRES2P3,
RARS2, RASAL3, RASD1, RASGEF1C, RASGRP1, RASGRP2, RASL10B, RASSF1, RASSF1-AS1, RB1, RB1-DT, RB1CC1, RBAKDN, RBCK1, RBFA, RBFADN, RBKS, RBL2, RBM15B, RBM17, RBM18, RBM20, RBM24, RBM42, RBM45,
RBMS1, RBP1, RBP5, RBPJL, RBPMS, RBPMS2, RBSN, RCAN1, RCC2, RCE1, RCHY1, RCN1, RDH12, RDH13, RDM1P5, RDXP1, REC114, RECQL4, RECQL5, REL, REL-DT, RELA, RELN, RELT, REPS1,
RERG, REST, REXO1, RF02164, RFC1, RFC2, RFNG, RFPL2, RFPL3, RFT1, RFTN1, RFX1, RFX2, RFX3, RFX8, RGCC, RGL1, RGS12, RGS14, RGS22, RGS5, RGS6, RGS7, RGSL1, RHBDF1,
RHBDF2, RHCE, RHOBTB2, RHOJ, RHOT1, RHOT2, RHPN2, RIC3, RIC8A, RIDAP1, RIMS3, RIN3, RING1, RIOK2, RIPOR1, RIPOR2, RIPOR3, RLF, RMDN3, RMI1, RMI2, RMND5B, RMST, RN7SKP1, RN7SKP118,
RN7SKP140, RN7SKP157, RN7SKP175, RN7SKP190, RN7SKP209, RN7SKP218, RN7SKP288, RN7SKP29, RN7SKP49, RN7SKP73, RN7SKP75, RN7SL140P, RN7SL149P, RN7SL167P, RN7SL169P, RN7SL178P, RN7SL2, RN7SL278P, RN7SL293P, RN7SL301P, RN7SL303P, RN7SL307P, RN7SL339P, RN7SL424P, RN7SL43P,
RN7SL446P, RN7SL44P, RN7SL454P, RN7SL456P, RN7SL471P, RN7SL484P, RN7SL521P, RN7SL553P, RN7SL556P, RN7SL567P, RN7SL614P, RN7SL733P, RN7SL76P, RN7SL789P, RN7SL79P, RN7SL811P, RN7SL814P, RN7SL856P, RN7SL868P, RNA5S12, RNA5SP100, RNA5SP130, RNA5SP131, RNA5SP135, RNA5SP154,
RNA5SP174, RNA5SP190, RNA5SP207, RNA5SP230, RNA5SP269, RNA5SP271, RNA5SP283, RNA5SP308, RNA5SP339, RNA5SP359, RNA5SP377, RNA5SP397, RNA5SP41, RNA5SP42, RNA5SP459, RNA5SP460, RNA5SP469, RNA5SP471, RNA5SP480, RNA5SP486, RNA5SP488, RNA5SP60, RNA5SP90, RNASE2, RNASE3,
RNASEH1, RNASEH1-DT, RNASEH2A, RNASEH2B, RNF10, RNF103, RNF103-CHMP3, RNF11, RNF123, RNF126P1, RNF13, RNF130, RNF139, RNF139-DT, RNF141, RNF144A, RNF14P4, RNF166, RNF175, RNF180, RNF183, RNF187, RNF19A, RNF212, RNF212-DT,
RNF212B, RNF213, RNF215, RNF217, RNF217-AS1, RNF222, RNF40, RNF43, RNF44, RNF6, RNF7, RNF8, RNH1, RNMT, RNPS1, RNU1-33P, RNU1-49P, RNU1-76P, RNU1-91P, RNU2-37P, RNU2-65P, RNU2-6P, RNU4-60P, RNU4-74P, RNU6-1025P,
RNU6-1052P, RNU6-1065P, RNU6-1066P, RNU6-1090P, RNU6-1123P, RNU6-1198P, RNU6-1204P, RNU6-1212P, RNU6-1307P, RNU6-1332P, RNU6-143P, RNU6-160P, RNU6-168P, RNU6-220P, RNU6-242P, RNU6-257P, RNU6-349P, RNU6-453P, RNU6-501P, RNU6-506P, RNU6-557P, RNU6-609P, RNU6-619P, RNU6-633P, RNU6-643P,
RNU6-777P, RNU6-792P, RNU6-803P, RNU6-813P, RNU6-844P, RNU6-859P, RNU6-905P, RNU6-917P, RNU6-926P, RNU6-961P, RNU6-980P, RNU6-982P, RNU6ATAC12P, RNU7-102P, RNU7-179P, RNU7-63P, RNU7-94P, RNY4P29, ROBO2, ROBO3, ROCK1P1, ROGDI, ROMO1, RORA-AS1, RPA2,
RPGR, RPGRIP1, RPH3A, RPH3AL, RPIA, RPL10AP2, RPL10P15, RPL10P2, RPL10P3, RPL12P23, RPL12P26, RPL12P36, RPL13P7, RPL17P41, RPL18AP4, RPL18P5, RPL19P13, RPL21, RPL21P1, RPL21P110, RPL21P18, RPL21P19, RPL21P2, RPL21P45, RPL21P76,
RPL23AP27, RPL23AP3, RPL23AP50, RPL23AP82, RPL23AP87, RPL23AP97, RPL24P6, RPL26P29, RPL26P30, RPL26P33, RPL26P4, RPL27AP2, RPL31P29, RPL31P41, RPL31P46, RPL31P59, RPL32, RPL32P3, RPL34, RPL34-DT, RPL35AP30, RPL36AP41, RPL36P6, RPL37P19, RPL38,
RPL39L, RPL3L, RPL6, RPL6P28, RPL6P32, RPL7AP44, RPL7AP8, RPL7P1, RPL7P12, RPL7P22, RPL7P29, RPL7P3, RPL7P49, RPL7P50, RPL8, RPL9, RPL9P16, RPL9P28, RPLP1, RPLP2, RPP14, RPP25, RPRML, RPS10P14, RPS10P3,
RPS10P31, RPS10P5, RPS12P13, RPS12P18, RPS12P31, RPS13P8, RPS14P10, RPS15A, RPS15AP25, RPS15AP36, RPS17P10, RPS19P5, RPS20P30, RPS24P10, RPS24P6, RPS26P22, RPS27P18, RPS28, RPS28P5, RPS29, RPS2P18, RPS2P4, RPS2P48, RPS3AP10, RPS3AP29,
RPS3AP30, RPS3AP34, RPS3AP39, RPS3AP40, RPS3AP41, RPS3AP5, RPS4X, RPS4XP20, RPS4XP22, RPS4XP4, RPS5P5, RPS6KA1, RPS6KA2, RPS6KA5, RPS6KB2, RPS6KL1, RPS6P12, RPS6P9, RPS7, RPS7P4, RPS8, RPSAP17, RPSAP25, RPSAP31, RRBP1,
RRM1, RRP1, RRP12, RRP1B, RSAD2, RSPH1, RSPH1-DT, RSPO3, RTF2, RTL5, RTN2, RTTN, RUFY1, RUFY4, RUNDC3B, RUNX1T1, RUNX2, RUVBL1-AS1, RWDD1, RWDD3, RWDD3-DT, RXRB, RXRG, RYR3, S100A9,
S100B, S100PBP, S1PR1, SAAL1, SACK1D, SAG, SALL3, SALL4, SALRNA3, SAMD11, SAMD4A, SAMMSON, SAMSN1-AS1, SAR1B, SARAF, SARDH, SARS2, SAT1, SAT1-DT, SATB1, SATB2, SATB2-AS1, SAXO2, SBF1, SBNO2,
SBSN, SCAF8, SCAMP4, SCARA3, SCARB2, SCARNA16, SCARNA22, SCART1, SCEL, SCFD2, SCGB1A1, SCGB3A2, SCGN, SCLT1, SCML2P1, SCN10A, SCN1B, SCN3A, SCN4A, SCN8A, SCNN1A, SCNN1B, SCO1, SCP2, SCPEP1,
SCTR-AS1, SCUBE1, SCUBE1-AS2, SDAD1P4, SDC2, SDF2L1, SDF4, SDHAF3, SDHAP2, SDHAP3, SDHC, SDK1, SDR39U1, SDS, SEC11A, SEC13, SEC14L1, SEC14L6, SEC22A, SEC22C, SEC31A, SEC61B, SEC63, SECISBP2, SECTM1,
SEH1L, SEL1L3, SELENOK, SELENON, SELENOO, SELENOS, SELENOV, SEMA3F, SEMA4A, SEMA4B, SEMA4D, SEMA5B, SEMA6A, SEMA6D, SENP2, SENP3, SENP5, SEPTIN4, SEPTIN5, SEPTIN7P13, SEPTIN7P2, SEPTIN7P8, SEPTIN7P9, SEPTIN9, SERGEF,
SERHL, SERINC3, SERP1, SERPINA11, SERPINB11, SERPINB9, SERPINE1, SERPINE2, SERPING1, SERTAD2, SERTAD4, SERTM1, SESN3, SETBP1, SETD3, SETD6, SEZ6L, SF3B2, SF3B4, SF3B5, SF3B6, SFI1, SFRP1, SFXN1, SGCA,
SGCD, SGCE, SGF29, SGK1, SGK2, SGMS2, SGPL1, SGSH, SGSM3, SH2B1, SH2D4A, SH3BGR, SH3BP2, SH3GL1, SH3GLB1, SH3PXD2B, SHANK2, SHARPIN, SHCBP1, SHFL, SHOX2, SHROOM3, SIDT2, SIL1, SIM2,
SIPA1, SIPA1L1, SIPA1L3, SIRLNT, SIRPA, SIRPB1, SIRPB2, SIRPG, SIRT2, SIVA1, SIX1, SIX3-AS1, SIX6, SKAP1, SKAP1-AS2, SKOR2, SKP1, SLA2, SLAIN1, SLC10A1, SLC10A7, SLC11A1, SLC12A1, SLC12A5, SLC12A7,
SLC13A3, SLC13A5, SLC14A1, SLC14A2, SLC15A1, SLC15A2, SLC16A11, SLC16A3, SLC16A6, SLC17A7, SLC17A8, SLC17A9, SLC18A1, SLC18A2, SLC19A1, SLC1A1, SLC1A3-AS1, SLC1A6, SLC22A12, SLC22A14, SLC22A17, SLC22A2, SLC22A31, SLC22A8, SLC24A1,
SLC24A4, SLC25A26, SLC25A3, SLC25A40, SLC25A5, SLC25A5-AS1, SLC26A10P, SLC26A11, SLC26A4, SLC26A5, SLC29A4, SLC2A1, SLC2A1-DT, SLC2A6, SLC30A8, SLC30A9, SLC35A4, SLC35B1, SLC35B4, SLC35E1, SLC35E4, SLC35F1, SLC35F4, SLC35F5, SLC36A1,
SLC36A3, SLC37A2, SLC37A3, SLC38A1, SLC38A10, SLC38A12, SLC38A2, SLC38A6, SLC38A8, SLC39A12-AS1, SLC39A5, SLC39A9, SLC3A1, SLC3A2, SLC43A3, SLC44A1, SLC44A4, SLC45A1, SLC45A4, SLC46A3, SLC47A1, SLC47A1P1, SLC47A2, SLC4A1, SLC4A10,
SLC4A1AP, SLC4A4, SLC4A5, SLC4A8, SLC51A, SLC51B, SLC52A2, SLC52A3, SLC5A2, SLC66A2, SLC6A11, SLC6A12, SLC6A13, SLC6A2, SLC6A20, SLC6A3, SLC7A1, SLC7A5, SLC7A5-AS1, SLC9A1, SLC9A7, SLC9D1, SLFN11, SLIT3, SLTM,
SLX9, SMAD3, SMAD6, SMAD7, SMARCA2, SMARCA4, SMARCAL1, SMARCB1, SMARCC2, SMARCD3, SMARCE1P7, SMIM15P2, SMIM24, SMIM35, SMIM36, SMIM43, SMOC2, SMPD1, SMPD4, SMTNL1, SMU1, SMURF2, SMYD3, SMYD5, SNAI2,
SNAI3-AS1, SNAPC5, SNCAIP, SNED1, SNHG12, SNHG15, SNHG20, SNHG33, SNHG7, SNORA13, SNORA16A, SNORA31B, SNORA40C, SNORA5A, SNORA5C, SNORA63D, SNORA70C, SNORC, SNORD107, SNORD109B, SNORD115-15, SNORD115-22, SNORD115-46, SNORD115-6, SNORD116-14,
SNORD116-19, SNORD38A, SNORD38B, SNORD45C, SNORD46, SNORD55, SNRK, SNRPB2, SNRPC, SNRPCP14, SNRPCP16, SNRPCP6, SNRPN, SNTG1, SNTG2, SNTN, SNU13, SNURF, SNX18, SNX19, SNX22, SOAT2, SOBP, SOCS2, SOCS3,
SOCS3-DT, SOCS5P3, SOCS5P4, SOCS7, SOD1, SOD2, SORBS1, SORBS2, SORBS3, SORCS1, SORCS2, SORT1, SOX1, SOX2-OT, SP110, SP140, SP7, SP8, SPACA1, SPACA3, SPACA7, SPACA9, SPAG11B, SPAG17, SPAG4,
SPAG6, SPART, SPART-AS1, SPATA33, SPATA41, SPATA7, SPATC1, SPCS2, SPDYA, SPESP1, SPG11, SPG21, SPIN4, SPINK1, SPINK4, SPINT2, SPINT3, SPIRE2, SPMAP2, SPMIP2, SPNS2, SPO11, SPOCD1, SPOCK1, SPOP,
SPPL2B, SPRR1B, SPRR2B, SPRR2E, SPRY2, SPSB1, SPSB3, SPSB4, SPTA1, SPTAN1, SPTB, SPTBN2, SPTBN4, SPTLC1, SPTY2D1, SPZ1, SQLE, SRA1, SREBF1, SRGAP3, SRGAP3-AS3, SRI, SRP68P1, SRP72, SRPK2P1,
SRPRA, SRPX, SRRD, SRRM2, SRRM2-AS1, SRRM3, SRSF11, SRSF5, SRSF7, SS18, SS18L1, SSBP3, SSBP3P5, SSH3, SSNA1, SSPN, SSPOP, SSR3, SSR4, SSR4P1, SSTR3, SSTR5-AS1, SSU72, SSU72-AS1, SSUH2,
SSX8P, ST18, ST18-AS3, ST20, ST20-MTHFS, ST3GAL6, ST6GAL1, ST6GALNAC2, ST6GALNAC6-1, ST7-AS1, ST7-OT4, ST8SIA3, ST8SIA6, STAB1, STAG2, STAG3L4, STAM2, STARD13, STARD3NL, STARD9, STAT1, STBD1P1, STEAP1, STEAP3, STIM1,
STIM1-AS1, STK10, STK11IP, STK25, STK32A, STK32B, STK38L, STMP1, STOML2, STON2, STRA8, STRAP, STRN, STX16, STX16-NPEPL1, STX18, STX18-AS1, STX1A, STX4, STXBP1, STXBP2, STXBP3, STXBP5, STXBP5L, SUCLA2,
SUCLA2-AS1, SUDS3, SUGCT, SUGP2, SUGT1P4-STRA6LP, SUGT1P4-STRA6LP-CCDC180, SULF1, SULF2, SULT1C5P, SULT4A1, SUMO3, SUN2, SUPT3H, SUPT7L, SUPV3L1, SURF6, SUSD1, SUSD4, SUSD6, SUV39H1, SV2A, SV2C, SVOPL, SYAP1, SYBU,
SYCP2, SYCP3, SYK, SYN1, SYN2, SYN3, SYNCRIP, SYNCRIPP1, SYNE1, SYNE4, SYNGAP1, SYNJ2, SYNPR, SYNPR-AS1, SYT1, SYT16, SYT17, SYT5, SYT7, SYT8, TAAR2, TACC1, TACC2, TACC3, TACR2,
TADA2B, TADA3, TAF1L, TAF4B, TAF5L, TAF6, TAFA1, TAFA2, TAGLN, TAGLN2, TANGO2, TAOK2, TAPBPL, TAPT1, TAPT1-AS1, TARID, TARM1, TAS1R1, TAS1R3, TAS2R1, TAS2R40, TASOR, TATDN3, TBC1D14, TBC1D22A,
TBC1D22B, TBC1D9B, TBCD, TBL3, TBP, TBX1, TBX20, TBX4, TBX5, TCEA2, TCERG1P2, TCF25, TCF4, TCF7, TCF7L1, TCF7L2, TCFL5, TCP10L3, TCP11, TCTN3, TDH, TDP1, TDRD7, TDRD9, TEAD1,
TECPR1, TECPR2, TECR, TEDC1, TEKTL1, TELO2, TEN1-CDK3, TENM2, TENM3, TENM4, TENT4A, TENT4B, TENT5A, TENT5C, TENT5C-DT, TERF2, TESC, TESMIN, TESPA1, TEX11, TEX14, TEX26, TEX29, TFAP2E-AS1, TFB1M,
TFB2MP1, TFCP2, TFEB, TFF3, TFIP11, TFIP11-DT, TFPI2, TG, TGFA, TGFBI, TH2LCRR, THAP12P8, THAP4, THAP6, THAP8, THAP9-AS1, THBS2, THBS4, THEM6, THOC1, THSD4-AS1, THUMPD1, TIAM1, TICAM1, TIE1,
TIGAR, TIGD2, TIMD4, TIMM13, TIMM22, TIMP2, TIMP3, TINAGL1, TINCR, TINF2, TIPARP, TIPIN, TJP1, TJP3, TLCD2, TLCD3B, TLE1, TLE1-DT, TLE2, TLE3, TLE4, TLE5, TLK2P2, TLN1, TLN2,
TLR4, TLX1, TM6SF2, TM7SF3, TM9SF1, TMBIM7P, TMC5, TMC6, TMC8, TMCC1-DT, TMCC2, TMCC3, TMED3, TMEM100, TMEM108, TMEM109, TMEM11, TMEM11-DT, TMEM114, TMEM117, TMEM119, TMEM125, TMEM128, TMEM129, TMEM131,
TMEM131L, TMEM132A, TMEM132B, TMEM132D-AS2, TMEM132E, TMEM147, TMEM147-AS1, TMEM165, TMEM170A, TMEM170B, TMEM175, TMEM177, TMEM178A, TMEM178B, TMEM179, TMEM182, TMEM183A, TMEM184A, TMEM192, TMEM198, TMEM200C, TMEM203, TMEM208, TMEM212, TMEM216,
TMEM217, TMEM229B, TMEM230, TMEM237, TMEM242, TMEM248, TMEM252-DT, TMEM259, TMEM26-AS1, TMEM268, TMEM271, TMEM39A, TMEM41A, TMEM45A, TMEM45B, TMEM50B, TMEM62, TMEM63A, TMEM71, TMEM74B, TMPRSS12, TMPRSS4, TMTC4, TMX4, TNC,
TNFRSF14, TNFSF12, TNFSF15, TNFSF9, TNIP1, TNKS, TNNI2, TNP1, TNR, TNRC18, TNRC6A, TNRC6C, TNRC6C-AS1, TNS1-AS1, TNS3, TNXB, TOB1-AS1, TOB2, TOE1, TOM1L1, TOMM20L, TOMM20P2, TOMM6, TOP1MT, TOP2B,
TOP3B, TOX2, TP53, TP53I11, TP73, TPCN1, TPD52L2, TPD52L3, TPM1, TPO, TPR, TPRA1, TPRG1, TPT1, TRA2A, TRA2B, TRABD, TRABD-AS1, TRADD, TRAF2, TRAF3, TRAF6, TRAJ17, TRAJ18, TRAJ19,
TRAJ20, TRAJ32, TRAJ35, TRAJ38, TRAJ44, TRAJ45, TRAJ49, TRAJ50, TRAJ52, TRAJ53, TRAJ54, TRAJ59, TRAJ60, TRAM1, TRAP1, TRAPPC10, TRAPPC12, TRAPPC14, TRAPPC2B, TRAPPC5, TRAV19, TRAV2, TRAV27, TRAV3, TRAV33,
TRAV38-1, TRAV4, TRBC2, TRBJ1-1, TRBJ1-2, TRBV15, TRBV16, TRBV18, TRBV20-1, TRBV22-1, TRBV23OR9-2, TRBV28, TRBV4-1, TRBV6-6, TRBV7-9, TRCG1P, TRCR1, TRD-AS1, TRDD3, TRDJ3, TRGJ1, TRGJ2, TRGJP2, TRGVB, TRHDE,
TRIAP1, TRIB2, TRIM14, TRIM22, TRIM25, TRIM3, TRIM35, TRIM36, TRIM39, TRIM40, TRIM49B, TRIM49D1, TRIM50, TRIM52, TRIM56, TRIM8, TRIO, TRIQK, TRMT112P5, TRMT2A, TRMT44, TRMT5, TRMT61B, TRMT9B, TRMU,
TRNT1, TRPC1, TRPC7-AS2, TRPM3, TRPM8, TSC2, TSC22D2, TSHZ2, TSKS, TSLIG2, TSLIG3B, TSLP, TSN, TSNARE1, TSNAX, TSNAX-DISC1, TSNAX-DT, TSPAN18, TSPAN31, TSPAN32, TSPAN33, TSPAN9, TSPOAP1, TSPY26P, TSR3,
TSSC4, TTBK1, TTC14, TTC14-DT, TTC16, TTC19, TTC21A, TTC28, TTC31, TTC6, TTC9B, TTLL1, TTLL12, TTLL3, TTLL7, TTN, TTPAL, TUBB2A, TUBB3, TUBB7P, TUBBP9, TUBGCP2, TUBGCP6, TUFM, TUG1,
TULP2, TUNAR, TVP23A, TWIST1, TWIST2, TXNL4A, TXNRD2, TXNRD3, TYK2, TYMS, TZMP1, U2SURP, UBA7, UBAC1, UBE2E1, UBE2E2, UBE2H, UBE2I, UBE2J1, UBE2J2, UBE2L3, UBE2L6, UBE2QL1, UBE2V2, UBE3A,
UBE4A, UBR4, UBTF, UBXN10-AS1, UCA1, UCP2, UGT1A10, UGT1A11P, UGT1A12P, UGT1A5, UGT1A6, UGT1A7, UGT1A9, UGT3A2, UICLM, ULK1, ULK3, UMOD, UMODL1-AS1, UNC13A, UNC13D, UNC5A, UNC5B, UNC5B-AS1, UNC80,
UNKL, UPF1, UPK1B, UPK3B, UPP2, UQCRC1, UQCRHP4, URB2, USH1C, USP14, USP15, USP2, USP2-AS1, USP20, USP25, USP29, USP30, USP32P1, USP36, USP41P, USP42, USP6, USP7, USP7-AS1, USP8,
USPL1, UTP15, UTP25, UVSSA, VAC14, VAC14-AS1, VAMP3, VANGL1, VANGL2, VAPA, VARS1, VAT1L, VAV2, VAV3, VAV3-AS1, VAX2, VCPKMT, VDAC2, VIM, VIM-AS1, VIT, VMA12, VN1R83P, VPS13D, VPS16,
VPS35L, VPS36, VPS37A, VPS37B, VPS37D, VPS51, VPS51P1, VPS51P10, VPS51P19, VPS51P4, VPS52, VPS9D1, VRK2, VRTN, VSIG10, VSIG10L, VSIR, VTI1B, VTN, VTRNA1-3, VWA5B1, VWA5B2, VWCE, WAC, WARS2-AS1,
WASF1, WASF3, WDFY4, WDR11, WDR11-DT, WDR24, WDR25, WDR27, WDR31, WDR4, WDR45B, WDR53, WDR54, WDR62, WDR7-OT1, WDR70P1, WDR74, WDR75, WDR81, WDR90, WFDC1, WFDC11, WFDC3, WFDC5, WFDC6,
WFIKKN1, WFIKKN2, WHR1, WHRN, WIPF1, WIPF3, WIZ, WNK2, WNK3, WNK4, WNT10A, WNT5A, WNT5B, WRN, WSB1, WSCD1, WSCD2, WT1-AS, WTAP, WWC1, WWOX, XBP1, XIST, XKR6, XKR7,
XKR8, XKR9, XPNPEP1, XPO4, XRCC3, XRN2, XRRA1, XTBD1, XXYLT1, XYLT2, YARS1, YBX1P7, YIPF6, YJU2B, YME1L1, YME1L1P2, YPEL1, YTHDC1, YTHDC2, YTHDF3, YWHAH, YWHAZ, Y_RNA, Z82196.1, Z85994.1,
Z93930.2, Z97653.1, ZAP70, ZBED3, ZBED3-AS1, ZBTB17, ZBTB21, ZBTB32, ZBTB35, ZBTB38, ZBTB46, ZBTB7C, ZC3H18, ZC3H3, ZC3H4, ZCCHC14, ZCCHC2, ZCCHC9, ZDHHC11B, ZDHHC16, ZDHHC4, ZDHHC7, ZEB2, ZEB2-AS1, ZFAND2A,
ZFAND2A-DT, ZFAND4, ZFAT, ZFHX4, ZFP36L1, ZFP62, ZFPM2, ZFYVE21, ZFYVE27, ZFYVE28, ZFYVE9, ZGRF1, ZHX2, ZIC1, ZIC4, ZIC5, ZKSCAN7, ZMAT4, ZMYND10, ZMYND19, ZNF10, ZNF101, ZNF133, ZNF134, ZNF138,
ZNF140, ZNF155, ZNF16, ZNF177, ZNF181, ZNF208, ZNF23, ZNF232, ZNF25-DT, ZNF253, ZNF256, ZNF26, ZNF260, ZNF263, ZNF266, ZNF268, ZNF271P, ZNF274, ZNF276, ZNF284, ZNF316, ZNF322, ZNF331, ZNF334, ZNF337,
ZNF35, ZNF350-AS1, ZNF362, ZNF365, ZNF366, ZNF382, ZNF383, ZNF385D-AS1, ZNF391, ZNF395, ZNF398, ZNF402P, ZNF423, ZNF425, ZNF426, ZNF426-DT, ZNF439, ZNF440, ZNF442, ZNF444, ZNF451, ZNF454, ZNF473, ZNF487, ZNF497,
ZNF501, ZNF502, ZNF511, ZNF511-PRAP1, ZNF516, ZNF516-AS1, ZNF518A, ZNF518B, ZNF519, ZNF521, ZNF528, ZNF529, ZNF529-AS1, ZNF540, ZNF541, ZNF543, ZNF547, ZNF562, ZNF568, ZNF569, ZNF57, ZNF570, ZNF571, ZNF571-AS1, ZNF574,
ZNF577, ZNF580, ZNF581, ZNF585B, ZNF587, ZNF593, ZNF593OS, ZNF594, ZNF594-DT, ZNF596, ZNF598, ZNF606-AS1, ZNF610, ZNF611, ZNF625, ZNF628, ZNF641, ZNF644, ZNF649-AS1, ZNF671, ZNF679, ZNF683, ZNF702P, ZNF711, ZNF714,
ZNF718, ZNF721, ZNF736, ZNF746, ZNF750, ZNF76, ZNF761, ZNF767P, ZNF773, ZNF775, ZNF780A, ZNF787, ZNF793, ZNF805, ZNF839, ZNF843, ZNF862, ZNF875, ZNF878, ZNF879, ZNF880, ZNF888, ZNF891, ZNF892, ZNHIT2,
ZNRD2, ZPLD2P, ZSCAN16, ZSCAN18, ZSCAN25, ZSCAN30, ZSCAN32, ZSWIM6, ZSWIM7, ZSWIM8, ZSWIM8-AS1, ZYG11A, ZYX, ZYXP1, ZZEF1, ZZZ3
